isocitrate dehydrogenase complex (NAD+)
Canis lupus familiaris, Gene Ontology annotations

Complex that possesses isocitrate dehydrogenase (NAD+) activity.

Identifier: GO:0045242
Parent terms: is a tricarboxylic acid cycle heteromeric enzyme complex; is a oxidoreductase complex
Aspect: cellular component
Evidence codes: IEA electronic annotation

Genes annotated directly (1):
- IDH3A (isocitrate dehydrogenase (NAD(+)) 3 catalytic subunit alpha): part of, IEA
